Rab5b
Mus musculus, miEAA, miRTarBase mature

microRNAs (5):
mmu-miR-324-3p, mmu-miR-185-5p, mmu-miR-7b-5p, mmu-miR-3473a, mmu-miR-882
